# positive regulation of monocyte aggregation (GO:1900625)

Organism: Homo sapiens
Source: miEAA, GO Annotations indirect mature

microRNAs (164):
hsa-let-7a-5p, hsa-miR-1-3p, hsa-miR-106a-5p, hsa-miR-106b-5p, hsa-miR-10b-5p, hsa-miR-1224-3p, hsa-miR-1234-3p, hsa-miR-124-3p, hsa-miR-1245a, hsa-miR-125b-5p, hsa-miR-130b-5p, hsa-miR-1321, hsa-miR-143-3p, hsa-miR-145-5p, hsa-miR-149-3p, hsa-miR-150-5p, hsa-miR-15b-5p, hsa-miR-16-5p, hsa-miR-17-5p, hsa-miR-186-3p, hsa-miR-188-3p, hsa-miR-188-5p, hsa-miR-192-3p, hsa-miR-196b-3p, hsa-miR-197-5p,
hsa-miR-199a-3p, hsa-miR-199a-5p, hsa-miR-19a-5p, hsa-miR-19b-1-5p, hsa-miR-19b-2-5p, hsa-miR-202-3p, hsa-miR-204-5p, hsa-miR-2052, hsa-miR-20a-3p, hsa-miR-20a-5p, hsa-miR-20b-5p, hsa-miR-211-5p, hsa-miR-2114-3p, hsa-miR-216a-5p, hsa-miR-218-5p, hsa-miR-221-5p, hsa-miR-26b-5p, hsa-miR-302a-3p, hsa-miR-302b-3p, hsa-miR-302b-5p, hsa-miR-302c-3p, hsa-miR-302d-3p, hsa-miR-302d-5p, hsa-miR-302e, hsa-miR-30a-5p,
hsa-miR-3121-5p, hsa-miR-3127-3p, hsa-miR-3132, hsa-miR-3133, hsa-miR-3154, hsa-miR-3175, hsa-miR-3176, hsa-miR-320a-3p, hsa-miR-328-3p, hsa-miR-328-5p, hsa-miR-330-3p, hsa-miR-34a-5p, hsa-miR-3529-5p, hsa-miR-3667-3p, hsa-miR-369-5p, hsa-miR-371a-5p, hsa-miR-372-3p, hsa-miR-372-5p, hsa-miR-373-3p, hsa-miR-378a-5p, hsa-miR-379-5p, hsa-miR-3922-3p, hsa-miR-4270, hsa-miR-4441, hsa-miR-4511,
hsa-miR-4524b-3p, hsa-miR-4642, hsa-miR-4659a-3p, hsa-miR-4659a-5p, hsa-miR-4659b-3p, hsa-miR-4659b-5p, hsa-miR-4668-3p, hsa-miR-4698, hsa-miR-4728-5p, hsa-miR-4731-5p, hsa-miR-4739, hsa-miR-4747-5p, hsa-miR-4753-3p, hsa-miR-4756-5p, hsa-miR-4757-5p, hsa-miR-4776-3p, hsa-miR-4777-3p, hsa-miR-4793-5p, hsa-miR-4802-3p, hsa-miR-488-3p, hsa-miR-5003-3p, hsa-miR-500a-5p, hsa-miR-501-5p, hsa-miR-502-5p, hsa-miR-512-3p,
hsa-miR-5196-3p, hsa-miR-5196-5p, hsa-miR-519d-3p, hsa-miR-520a-3p, hsa-miR-520b-3p, hsa-miR-520c-3p, hsa-miR-520d-3p, hsa-miR-520e-3p, hsa-miR-520g-3p, hsa-miR-520h, hsa-miR-526b-3p, hsa-miR-532-3p, hsa-miR-552-5p, hsa-miR-5581-3p, hsa-miR-5589-5p, hsa-miR-5590-5p, hsa-miR-5696, hsa-miR-5701, hsa-miR-579-3p, hsa-miR-6079, hsa-miR-608, hsa-miR-627-3p, hsa-miR-638, hsa-miR-640, hsa-miR-6511b-5p,
hsa-miR-6513-3p, hsa-miR-654-3p, hsa-miR-664b-3p, hsa-miR-671-5p, hsa-miR-6716-5p, hsa-miR-6728-3p, hsa-miR-6731-5p, hsa-miR-6734-3p, hsa-miR-6744-3p, hsa-miR-6754-5p, hsa-miR-6755-5p, hsa-miR-6756-3p, hsa-miR-6778-3p, hsa-miR-6785-5p, hsa-miR-6790-3p, hsa-miR-6811-5p, hsa-miR-6819-3p, hsa-miR-6821-3p, hsa-miR-6826-3p, hsa-miR-6828-5p, hsa-miR-6832-3p, hsa-miR-6866-3p, hsa-miR-6875-3p, hsa-miR-6877-3p, hsa-miR-6878-3p,
hsa-miR-6883-5p, hsa-miR-708-5p, hsa-miR-7106-5p, hsa-miR-7107-5p, hsa-miR-744-5p, hsa-miR-7515, hsa-miR-765, hsa-miR-8063, hsa-miR-8073, hsa-miR-8079, hsa-miR-8085, hsa-miR-93-5p, hsa-miR-942-3p, hsa-miR-9500
